Organism: Mus musculus
Source: miEAA, GO Annotations indirect mature

microRNAs (8):
- mmu-miR-149-5p
- mmu-miR-30e-5p
- mmu-miR-19b-3p
- mmu-miR-490-5p
- mmu-miR-3065-5p
- mmu-miR-324-3p
- mmu-miR-503-5p
- mmu-miR-26a-5p

microRNA set: epithelial cell maturation involved in prostate gland development (GO:0060743)
